AZD6605
Homo sapiens, Probes & Drugs

Targets (6):
- MMP9 (matrix metallopeptidase 9): inhibitor; biochemical pActivity 8.7
- MMP14 (matrix metallopeptidase 14): biochemical pActivity 5.65
- KCNH2 (potassium voltage-gated channel subfamily H member 2): biochemical pActivity 4.4
- MMP2 (matrix metallopeptidase 2): inhibitor; biochemical pActivity 8.52
- MMP12 (matrix metallopeptidase 12): inhibitor; biochemical pActivity 9.22
- MMP13 (matrix metallopeptidase 13): inhibitor; biochemical pActivity 8.3
